spindle absent early emb
Caenorhabditis elegans, WormBase phenotype annotations

Early embryos lack the array of microtubules and associated molecules that form between opposite poles of a eukaryotic cell during mitosis or meiosis.

Identifier: WBPhenotype:0001103
Parent terms: is a mitotic spindle defective early emb; is a spindle absent
Child terms with annotated genes: P0 spindle absent early emb (4)

Genes whose perturbation gives this phenotype (2):
- spd-1 (Protein regulator of cytokinesis 1): (RNAi) WBPaper00031431
- zen-4 (Kinesin-like protein): (RNAi) WBPaper00032405

Further genes annotated to more specific terms (4):
spd-2, spd-5, tbg-1, vrk-1
